Organism: Mus musculus
Source: MSigDB 2026.2.Mm, Mammalian Phenotype Ontology

Members (47):
Atp2b4, C9orf72, Cbfb, Cdkn1a, Cebpb, Ciita, Ctnnb1, Cxcl13, Cxcr2, Cxcr5, Dck, Dsg4, Gpr132, Gt(ROSA)26Sor, Hr, Ikzf1, Il6st, Il7, Irf2, Lta, Ltb, Ltbr, Map3k14, Mmd, Nfkb1,
Nfkb2, Nos2, Peli1, Pip, Plcd1, Polb, Prkch, Ptger1, Rab13, Rag1, Rag2, Rorc, Runx1, Sell, Sharpin, Tbxa2r, Tcirg1, Tnf, Tnfsf11, Top3b, Tox, Traf3ip2

Set: MP_ABNORMAL_PERIPHERAL_LYMPH_NODE_MORPHOLOGY
any structural anomaly of the lymph nodes located outside the thoracic and abdominal cavities, such as the submandibular, prescapular, axillary, inguinal and popliteal lymph nodes
Exact source: MP:0008463
